Vaccinia virus ankyrin-like protein (gene: B4R)
Homo sapiens, Enrichr library Virus-Host PPI P-HIPSTer 2020

Set type: human proteins that interact, or are predicted to interact, with a virus or viral protein
Resource: http://phipster.org/

Genes (616):
TRPV6, ELK4, ASZ1, TSSK4, MAPK1, BRCA1, ASB2, ERBB4, CDK1, KANK2, ANK3, EZR, NUDT12, IRAK1, CASP7, DCLK1, MAPK14, CDK14, GRK2, ANKRD53, ASB1, IKBKE, ANKRD35, ANKRD27, SOWAHC,
CAPZA1, POTEG, CDK11B, STK35, NFKB1, BCL3, RBBP6, NOTCH1, ANKRD17, ANKRD50, PRKCB, Q5T2P9, POTEF, MAK, PAK5, GRK6, SGK1, CCDC144BP, MYO16, ANKRD36, LTN1, CASP8, GLS, EHMT2, NFKBIE,
ANKRD30BL, POTED, EP300, DYRK1A, NOTCH2, CASP14, AKT1, PCGF6, NFKBIL1, CASP4, ANKRD10, GUCY2F, PLEC, CTTNBP2, ASAP1, TRIM62, PML, MPHOSPH8, STRADA, SOWAHB, TRPC7, PPP1CC, PAK2, PRICKLE2, STK32A,
TUBA1B, SBK2, NPR2, PLK2, CAMTA1, RELA, TEX14, CDKN2B, LIMS2, TUBA8, ANKK1, TSSK1B, ESPNL, ERG, NFKBIZ, POTEB2, STK17B, PRPF19, RAG1, MASTL, NDUFA9, RPS6KB1, CASP12, ASB14, NFATC3,
GLS2, PAICS, TP53RK, PPP1R12A, TUBA1A, ISL1, MAPK4, YWHAH, RNASEL, ANKRD49, BRSK1, MAPK3, Q5SRD3, PAK3, CDK20, HSPA4, WTIP, CSNK2A3, VAMP7, KALRN, MIB1, IRAK2, CAMK1, PSMD10, ANKS1A,
ANKRD34C, TRIM55, TRPA1, ZDHHC17, ANKRD28, PPP1R12B, STAT3, DZANK1, PRKACA, CASP5, TRPC5, PRKY, TRIM5, ASB5, ETV5, ANKRD39, RNF113B, ZDHHC13, SOWAHD, ANKRD2, ANKS4B, CLIP4, ANKRD44, MAP3K19, CADM2,
BUB1B, ANKRD60, FEM1A, IBTK, GSK3B, ABHD17B, CDK11A, HIPK3, A6NKZ8, POTEM, LRRK2, TRIM28, SGK2, ANKRD34B, ANKRD46, TRANK1, PRKCH, MYO3A, PKN2, HSPA8, CAMTA2, ACAP3, ASB4, PRKACG, SRPK2,
FEM1C, PHKG1, STK32C, MAST3, NOTCH3, A8MYG8, MSN, FHL2, ANKRD33B, NFAT5, ANKAR, ETS1, ANKRD16, CDKL4, RNF138, VARS1, RNF5, PRKAA1, BARD1, ANKRD24, NEK6, NEK9, ANKRD6, TRIM27, ANKRD20A5P,
ANKIB1, ANKS1B, UBC, ANKRD19P, YWHAE, TRPV1, KRIT1, ARHGEF28, AGAP5, ASB12, RASGRP4, AGAP6, TRIM73, PPP1R12C, ACVR1C, APP, CSNK1E, CCDC87, BCL6, OSTF1, DDR2, OTC, PAK1, ANK2, MAPK11,
GRK5, CBL, ASAP2, STKLD1, CDK2, NRBP1, SUMO1, ERBB2, NFKBIB, ANKRD20A2P, PTK6, BCORL1, ANKRD18B, EHF, TUBA3E, STK33, TP53, NUAK1, DCLK2, PLK3, PDPK2P, ANKFN1, RAI14, KIDINS220, CAMKV,
ANKRD13B, GPANK1, NFKB2, DAPK3, CAMK2D, ASB7, SKP1, GABPA, TRPC1, STK32B, PPP1R16B, GRK4, POTEH, KMT2A, RSKR, CDK10, AURKC, CDKL1, RIPK2, SNCAIP, ANKRD20A3P, SCYL2, ERF, BANK1, GSK3A,
NLK, ANKRD1, RBX1, AGAP4, NRARP, TRPV3, RELB, ASB10, TONSL, TNIK, POTEA, NOTCH4, AGAP7P, OSBPL1A, CDK9, ANKRD13C, ANKRD29, LRRK1, RB1, ANKRD22, CHEK2, GATA6, CASP3, PIM2, ANKLE1,
SPIC, NFKBIA, ANKRD37, TRPV2, CDKN2A, TRAF6, RNF10, SIK1, CASP1, TRPV5, UACA, ANKEF1, DAPK1, PRKX, ETV1, UBD, SPEG, ANKRD62, AHCY, MAP4K2, TUBA4A, ABTB1, CDKN2C, LATS1, CRLF1,
ANKHD1, RIPK4, ANKRD42, CDK17, TNKS2, PSKH2, ANKDD1B, ZNHIT1, HIPK4, GRB2, STK3, ANKRD66, MAPK13, TRIM10, MINK1, MAPK6, PRKACB, DGKI, CLPB, ITGA4, MTPN, PRKCZ, HSPA5, ANKRD36C, CAPZA2,
CSNK1A1, RPL24, CASKIN2, MAP3K13, CSNK1D, ANKRD63, PAK4, CASP9, PRICKLE1, MAPK7, BAG3, ANKRD65, TUBD1, PIM1, CASKIN1, STK17A, ULK2, NIM1K, MAPKAPK3, PRKCI, GABPB1, TADA2A, ACAP1, CAMK1D, TUBA1C,
ABTB2, REL, TANC1, POTEE, TUBB8, OBSCN, RAB23, TBCK, YWHAG, NFKBID, TUBA3C, STYK1, EGFR, ANKRD20A1, STK31, RPS6KC1, STK36, PPP1R13L, PLA2G6, MAP3K6, TLK2, TANC2, INVS, ANKRD18A, PRKD2,
AGAP2, RBPJ, DMPK, ASB13, AGAP1, FEM1B, USH1G, PPP2CA, PRKCE, JAK1, ANKRD40, TTBK1, ANKMY1, ANKDD1A, ANKRD30A, RPS6KL1, STX2, MELK, ANKRD34A, ASB9, ANKRD20A8P, KANK4, ANK1, ASB11, MAP3K8,
GIT2, MAST4, PKN3, LMCD1, PPP1R13B, CHEK1, ANKZF1, SNRK, POTEI, TUBB2B, TUBB4A, HACE1, ABTB3, CAMKK1, ANKRD7, CUL3, RPS3, MYO3B, ASB15, TUBB6, MIB2, TRAF3, SFN, ANKRD11, PRKCD,
KANK1, ANKRD52, RPS6KA4, CLK1, MAP2K5, FANK1, ANKRD12, LIMD1, PPP1CA, VCAM1, STK25, CHFR, CILK1, GABPB2, NEK5, ANKRA2, RNF40, CDK15, ANKRD54, STAT1, POTEC, PPP1CB, ANKRD33, YWHAQ, NEK4,
CDKL3, CCDC144CP, PXN, RFXANK, CLK4, TUBB2A, TUBB, EHMT1, PPP1R16A, CASP10, ANKFY1, IKBKB, ASB3, KANK3, TAP2, AGAP11, TNNI3K, LHX8, IGF1R, ASAP3, NUAK2, SOWAHA, ESPN, PLK1, PIK3AP1,
MID2, RAD23B, CDKN2D, PRKCQ, RPS6KA1, ASB8, FYN, AKT3, MAPK10, AURKA, ANKRD26, ESR1, HECTD1, MAP4K1, PHKG2, SQSTM1, AGAP3, PDGFRB, FN1, ANKRD45, DYRK4, GATA2, LIMK1, YWHAB, CSNK2A1,
PSMC1, TP53BP2, ANKRD55, NEK10, SHANK3, POTEB, CLIP3, PSKH1, DGKZ, BCOR, RBL1, TUBG2, POTEJ, ULK4, MAPK8, CDK6, MAST1, ANKRD30B, ILK, ANKRD61, CDC42BPG, TRPC4, TSSK3, A8MQB9, ASB18,
CHUK, CCDC144A, GIT1, ANKRD20A4P, TNKS, TRPC6, ASB6, ANKLE2, OXSR1, ERBB3, GRK1, DTX4, ANKRD36B, RBL2, PIM3, TUBG1, ETS2, MAP2K3, CSNK2A2, MID1, ABLIM2, ANKS3, ACBD6, ACAP2, ANKMY2,
STK24, ANKS6, STK40, CDK5, PDPK1, YWHAZ, TSSK2, CDK4, TRIO, PRKCA, ANKRD23, TUBB3, ASB16, ANKRD26P1, CASP2, ERN2, DCLK3, PNCK, PRKG2, TUBB4B, EPHA5, ASPG, SLF1, ANKRD13A, PSMD4,
ANKRD9, HIPK2, PPP1R27, OBI1, MAP3K2, FEV, MAPK15, WNK3, SUMO2, ANKRD31, MAP3K1, STK4, SHANK1, TRPV4, LMTK3, SRC
